Organism: Drosophila melanogaster
Source: FlyEnrichr library KEGG 2019
Set type: genes taking part in a curated pathway

Genes (10):
CG7997 CG9706 CG5731 CG30037 GalT1 Hexo1 CG30036 Ect3 Gal Hexo2

Set: Glycosphingolipid biosynthesis
